ABarapaaap
Caenorhabditis elegans, Alliance of Genome Resources curated wild-type expression

embryonic cell

Identifier: WBbt:0006392
Parent terms: is a embryonic cell

Genes expressed here (3):
- pha-4 (Defective pharyngeal development protein 4): (Nematoda Life Stage, in situ reporter) PMID:18587405
- elt-6 (Transcription factor elt-6): (Nematoda Life Stage, in situ reporter) PMID:11532911
- egl-18 (Putative transcription factor egl-18): (Nematoda Life Stage, in situ reporter) PMID:11532911
